Set: GOBP_PYRIMIDINE_DEOXYRIBONUCLEOSIDE_TRIPHOSPHATE_METABOLIC_PROCESS
Species: Mus musculus
Database: MSigDB 2026.2.Mm, GO biological process
Description: pyrimidine deoxyribonucleoside triphosphate metabolic process
Exact source: GO:0009211

Members (8):
- Cmpk2 (cytidine/uridine monophosphate kinase 2)
- Dctpp1 (dCTP pyrophosphatase 1)
- Tyms (thymidylate synthase)
- Dut (deoxyuridine triphosphatase)
- Dtymk (deoxythymidylate kinase)
- Nme3 (NME/NM23 nucleoside diphosphate kinase 3)
- Cdadc1 (cytidine and dCMP deaminase domain containing 1)
- Tbpl1 (TATA box binding protein-like 1)
